# S100A8 complex

Organism: Macaca mulatta
Source: Gene Ontology annotations
Aspect: cellular component
Evidence codes: IEA electronic annotation

A protein complex composed of a S100A8 dimer and capable of binding to toll-like receptor 4 (TLR4).

Genes annotated directly (1):
- S100A8 (S100 calcium binding protein A8): part of, IEA

Identifier: GO:1990661
Synonyms: S100A8 homodimer
Parent terms: is a protein-containing complex
